Relations of Homo sapiens MIR3677 in curated interaction databases, through Pathway Commons

MIR3677 interacts with RIGI (BioGRID) [PMID 32513696].